# NADH dehydrogenase (quinone) (non-electrogenic) activity

Organism: Mus musculus
Source: Gene Ontology annotations
Aspect: molecular function
Evidence codes: IBA biological aspect of ancestor; IDA direct assay; IEA electronic annotation; ISO sequence orthology

Catalysis of the reaction: NADH + H+ + a quinone = NAD+ + a quinol.

Genes annotated directly (4):
- Adh4 (alcohol dehydrogenase 4 (class II), pi polypeptide): enables, IEA
- Aifm2 (apoptosis-inducing factor, mitochondrion-associated 2): enables, IEA
- Nqo1 (NAD(P)H dehydrogenase, quinone 1): enables, IDA PMID:8999809; ISO; IEA
- Rtn4ip1 (reticulon 4 interacting protein 1): enables, IBA; ISO

Identifier: GO:0050136
Parent terms: is a NADH dehydrogenase activity; is a NAD(P)H dehydrogenase (quinone) activity
